# mesonephric tubule development (GO:0072164)

Organism: Mus musculus
Source: miEAA, GO Annotations indirect mature

microRNAs (9):
- mmu-miR-802-5p
- mmu-miR-760-3p
- mmu-miR-3470a
- mmu-miR-485-5p
- mmu-miR-1962
- mmu-miR-879-5p
- mmu-miR-335-3p
- mmu-miR-129-5p
- mmu-miR-344g-3p
